Organism: Homo sapiens
Source: Probes & Drugs

Targets (6):
- HSPE1 (heat shock protein family E (Hsp10) member 1): inhibitor; biochemical pActivity 6.97
- MAPK11 (mitogen-activated protein kinase 11): biochemical pActivity 6.06
- MAPK14 (mitogen-activated protein kinase 14): biochemical pActivity 5.92
- RAB5C (RAB5C, member RAS oncogene family): inhibitor; biochemical pActivity 6.01
- MAP2K1 (mitogen-activated protein kinase kinase 1): inhibitor; biochemical pActivity 5.78
- GRK6 (G protein-coupled receptor kinase 6): inhibitor; biochemical pActivity 5.82

Compound: GW679662X
